Gene set: Human papillomavirus type 87 putative E7 protein (gene: e7)
Species: Homo sapiens
Database: Enrichr library Virus-Host PPI P-HIPSTer 2020
Set type: human proteins that interact, or are predicted to interact, with a virus or viral protein
Resource: http://phipster.org/

Genes (9):
ARHGEF4 BAG3 FN1 GRB2 RB1 RBL1 RBL2 SRC VARS1
